# Pseudouridine synthases

Organism: Homo sapiens
Source: HGNC gene groups

References: PMID:27348156.

Members (13):
TRUB2 RPUSD1 PUS10 RPUSD2 DKC1 PUS7L PUS3 PUS7 TRUB1 RPUSD4 PUS1 PUSL1 RPUSD3

Identifier: HGNC group 1665
